Organism: Homo sapiens
Source: DisGeNET, all sources
Class: Disease or Syndrome

Score 0.3 or more (404):
CA3, ABCB1, NAT2, ACTB, ACTN4, ADAM8, AGT, AHR, ALB, ALDH9A1, ALDOB, AMBP, ANXA2, ANXA6, APOA1, APOE, APOH, ARG1, ARNT, BAX, BDH1, BDKRB2, BLVRB, BTD, SERPING1,
C3, CANX, CAT, SERPINA6, CDC25B, CDS1, CHRM3, CKB, CLU, ABCC2, COL3A1, CP, CPS1, CRP, CSF3, CTNNB1, CTSE, CYP1A2, CYP2A6, CYP2B6, CYP2C19, CYP2C9, CYP2E1, CYP3A4, CYP8B1,
DBT, DDB1, GADD45A, DHFR, DLAT, DSC2, E2F1, ECHS1, EIF4EBP2, CELA1, ENO1, EPHX1, ERN1, F3, ACSL1, FASN, FGA, FLT1, FMO3, NR5A2, GC, GDI1, GCLC, GCLM, GOT1,
GPD1, GRK4, GPT, CXCL1, GSN, GSR, GSTA4, GSTM1, GSTM2, GSTM3, GSTM4, GSTP1, GSTT1, HADHA, CFH, HLA-A, HLA-B, HLA-DQB1, HLA-DRB1, HMGB1, HMOX1, HPD, HPX, HRH2, HSPA5,
IFNA2, IFNG, IGF1, IL1A, IL1B, IL4, IL6, IL11, IL17A, IL18, CXCL10, IRAK1, ITPR1, JUND, KNG1, KRT8, KRT18, LBP, LCN2, LGALS3, FADS1, LTF, MAT1A, DNAJB9, MDH1,
ME1, MAP3K5, MMP2, MMP9, ABCC1, MST1, MST1R, MTHFR, NDUFS3, NFE2L2, NME2, NOTCH1, PNP, OGDH, P4HB, PAH, PC, PCOLCE, PCYT1A, PDK4, PGM1, PLAT, PLG, PLS3, POLG,
POLR2G, PON1, PPARA, MED1, PRKCD, PRKDC, PTGS2, PYGL, PZP, RASA1, RBP1, S100A11, CCL2, SHC1, SLPI, SOD1, SOD2, SOD3, SORD, SORL1, SPP1, SRP72, SULT1E1, SULT2B1, SUOX,
TALDO1, TBXA2R, TF, NR2F2, TGFBR1, TLR5, TNF, CCT3, TTR, COL14A1, VEGFA, VIM, VWF, TUBA1A, IL1R2, REEP5, USP5, ACOX3, TAGLN2, NR0B2, PEX11A, GGH, NR1I2, WASL, SELENBP1,
F2RL3, RGN, AIFM1, FCMR, LRAT, NREP, ADIPOQ, SLC22A8, FADS2, GSTO1, ATG5, GDA, EDEM1, PUM1, PAN2, XYLB, NR1I3, NR1H4, ABI1, NR1H3, ACTR3, AASS, BPNT1, TUBB4B, CAP1,
PDLIM5, PNRC1, IMMT, RIPK3, PARK7, CCT5, GANAB, BRD4, PANX1, HACL1, SLC13A4, HAVCR1, EIF2AK1, ERLEC1, CFAP20, NOX4, IL22, TMED7, LAP3, HAO2, ATP6V1D, DHRS7, SPIN2A, UGT1A9, OCIAD1,
TMEM38B, ECHDC1, DNAJC12, MCCC1, COQ9, SENP2, TCTN1, UBA5, UNC93B1, MAP1LC3B, SESN2, SLC10A7, TMEM164, TMEM117, DGAT2, ATOH8, CADPS2, SNX18, RDH13, SGF29, SLC25A29, MTPN, CCDC80, NFXL1, ALDH1L2,
PPTC7, ZDHHC23, PTF1A, H19, MALAT1, MIRLET7B, MIRLET7C, MIRLET7D, MIRLET7G, MIRLET7I, MIR100, MIR107, MIR10A, MIR10B, MIR1-1, MIR122, MIR125B1, MIR125B2, MIR130A, MIR130B, MIR132, MIR141, MIR142, MIR143, MIR148A,
MIR149, MIR150, MIR152, MIR17, MIR18A, MIR181C, MIR188, MIR191, MIR192, MIR193A, MIR194-1, MIR19A, MIR200C, MIR21, MIR210, MIR217, MIR218-1, MIR22, MIR221, MIR222, MIR23A, MIR23B, MIR27B, MIR29B2, MIR29C,
MIR301A, MIR30A, MIR30B, MIR320A, MIR34A, MIR34C, MIR93, MIR99A, SULT1C3, MIR328, MIR335, MIR337, MIR338, MIR342, MIR345, MIR367, MIR361, MIR378A, MIR423, MIR362, MIR452, MIR410, MIR193B, MIR497, MIR499A,
MIR503, MIR505, MIR483, MIR484, MIR455, MIR33B, MIR421, MIR532, MIR574, MIR589, MIR592, MIR625, MIR627, MIR629, MIR651, MIR660, CCR2, MIR766, MIR744, MIR877, MIR885, MIR1468, MIR1246, MIR1247, MIR1249,
MIR1307, MIR1306, MIR1285-1, MIR1291, MIR1260A, MIR1304, MIR1290, MIR1303, MIR764, MIR378C, MIR1260B, MIR3615, MIR4448, MIR4507, MIR151B, MIR4516, MIR378I, MIR3591, MIR4492, MIR1343, MIR5588, MIR5196, MIR6815, MIR6852, MIR7704,
MIR4433B, MIR7977, MIR1273H, MIR6741

Score 0.1 to 0.3 (8):
- LTB4R (leukotriene B4 receptor)
- CYP2A7 (cytochrome P450 family 2 subfamily A member 7)
- FTL (ferritin light chain)
- HBA2 (hemoglobin subunit alpha 2)
- HPRT1 (hypoxanthine phosphoribosyltransferase 1)
- KITLG (KIT ligand)
- OAS1 (2'-5'-oligoadenylate synthetase 1)
- OR51E2 (olfactory receptor family 51 subfamily E member 2)

Disease: Chemically-Induced Liver Toxicity
UMLS: C4279912
